Compound: ERGONOVINE
Species: Homo sapiens
Database: DGIdb

Targets (4):
- DRD2 (dopamine receptor D2): TTD
- HSD17B10 (hydroxysteroid 17-beta dehydrogenase 10): DTC
- AR (androgen receptor): DTC
- HTR1E (5-hydroxytryptamine receptor 1E): agonist; GuideToPharmacology
